Organism: Sus scrofa
Source: Gene Ontology annotations
Aspect: molecular function
Evidence codes: IBA biological aspect of ancestor; IEA electronic annotation

Genes annotated directly (5):
- EHMT2: enables, IBA; IEA
- SUV39H2: enables, IEA; IBA
- EHMT1: enables, IEA; IBA
- SETDB2: enables, IBA; IEA
- SETDB1: enables, IBA; IEA

Genes annotated directly: enables, IEA (6):
ASH1L, PRDM16, PRDM2, PRDM8, SETD5, SUV39H1

GO term: histone H3K9 methyltransferase activity
Catalysis of the reaction: S-adenosyl-L-methionine + histone H3 L-lysine (position 9) = S-adenosyl-L-homocysteine + histone H3 N6-methyl-L-lysine (position 9). This reaction is the addition of up to three methyl groups to the lysine residue at position 9 of the histone H3 protein.
Identifier: GO:0046974
Synonyms: histone H3K9 methylase activity; histone lysine N-methyltransferase activity (H3-K9 specific); histone methylase activity (H3-K9 specific); histone methyltransferase activity (H3-K9 specific); histone-H3K9 methyltransferase activity
Parent terms: is a protein-lysine N-methyltransferase activity; is a histone H3 methyltransferase activity
Child terms with annotated genes: histone H3K9me2 methyltransferase activity (3); histone H3K9 monomethyltransferase activity (3); histone H3K9 trimethyltransferase activity (1)
